parallel actin filament bundle assembly
Homo sapiens, Harmonizome dataset GO Biological Process Annotations 2023

Assembly of actin filament bundles in which the filaments are tightly packed (approximately 10-20 nm apart) and oriented with the same polarity. (Gene Ontology, GO_0030046)

Link: http://amigo.geneontology.org/amigo/term/GO_0030046
Set type: biological process
Association: gene-biological process associations from curated gene annotations
Measurement: association by literature curation

Genes (7):
AIF1 ESPN FMN2 FSCN1 SPIRE1 SPIRE2 USH1C
